microRNA set: LRFN1
Species: Homo sapiens
Database: miEAA, miRTarBase mature

microRNAs (17):
- hsa-miR-6879-3p
- hsa-miR-1247-3p
- hsa-miR-7108-3p
- hsa-miR-3186-3p
- hsa-miR-6884-5p
- hsa-miR-6887-3p
- hsa-miR-8485
- hsa-miR-3620-3p
- hsa-miR-324-3p
- hsa-miR-361-3p
- hsa-miR-6793-3p
- hsa-miR-1913
- hsa-miR-485-5p
- hsa-miR-10a-5p
- hsa-miR-6865-3p
- hsa-miR-603
- hsa-miR-4313
